dilated cardiomyopathy 1L
Homo sapiens, GenCC gene-disease validity submissions

Identifier: MONDO:0011702

Genes (1):
- SGCD (sarcoglycan delta): limited (autosomal dominant, ClinGen) PMID:8842738 PMID:9391120

Shown not to apply (1):
- SGCD : disputed evidence (autosomal dominant, Ambry Genetics)
